# competitive fitness: increased (part 4 of 11)

Organism: Saccharomyces cerevisiae S288C
Source: Saccharomyces Genome Database phenotype annotations

The ability of a mutant strain to grow or survive under conditions of direct competition with wild type or other mutants.

Genes whose perturbation gives this phenotype, continued:
- SPR2: null, competitive growth, minimal medium, Relative fitness score: 1.006 PMID:18622397
- TAF3: reduction of function, competitive growth, minimal medium, Relative fitness score: 1.001 PMID:18622397
- COQ11: null, homozygous diploid, competitive growth, synthetic complete medium (SC) PMID:23103169
- OPI1: null, homozygous diploid, competitive growth, synthetic complete medium (SC) PMID:23103169
- SLD7: reduction of function, competitive growth, minimal medium, Relative fitness score: 1.033 PMID:18622397
- TIR3: null, homozygous diploid, competitive growth, glycerol medium (YPG) PMID:23103169; null, homozygous diploid, competitive growth, rich medium (YPD) w/6% ethanol (ETH) PMID:23103169
- RTN2: null, competitive growth, minimal medium, Relative fitness score: 1.007 PMID:18622397
- SSH1: null, homozygous diploid, competitive growth, conditions that mimic Phase II of a batch fermentation (equi PMID:24040173
- YKU80 (ATP-dependent DNA helicase YKU80): null, competitive growth, minimal medium, Relative fitness score: 1.013 PMID:18622397; null, homozygous diploid, competitive growth, glycerol medium (YPG) PMID:23103169; null, homozygous diploid, competitive growth, rich medium (YPD) w/6% ethanol (ETH) PMID:23103169
- MAL12: null, homozygous diploid, competitive growth, glycerol medium (YPG) PMID:23103169
- YPL136W: null, competitive growth, minimal medium, Relative fitness score: 1.002 PMID:18622397
- NUP1: reduction of function, competitive growth, minimal medium, Relative fitness score: 1.002 PMID:18622397
- VPS72: null, homozygous diploid, competitive growth, synthetic complete medium (SC) PMID:23103169
- VHR2: null, competitive growth, minimal medium, Relative fitness score: 1.006 PMID:18622397
- RSB1: null, competitive growth, minimal medium, Relative fitness score: 1.001 PMID:18622397; null, homozygous diploid, competitive growth, glycerol medium (YPG) PMID:23103169; null, homozygous diploid, competitive growth, rich medium (YPD) w/6% ethanol (ETH) PMID:23103169
- FYV8 (Fyv8p): null, homozygous diploid, competitive growth, conditions that mimic Phase I of a batch fermentation (equiv PMID:24040173
- YIL001W: null, homozygous diploid, competitive growth, glycerol medium (YPG) PMID:23103169; null, homozygous diploid, competitive growth, rich medium (YPD) w/6% ethanol (ETH) PMID:23103169; null, homozygous diploid, competitive growth, synthetic complete medium (SC) PMID:23103169; 2 more
- RPP1B: null, homozygous diploid, competitive growth, glycerol medium (YPG) PMID:23103169; null, homozygous diploid, competitive growth, conditions that mimic Phase I of a batch fermentation (equiv PMID:24040173
- MNN14: null, competitive growth, minimal medium, Relative fitness score: 1.01 PMID:18622397; null, homozygous diploid, competitive growth, glycerol medium (YPG) PMID:23103169
- RPL16A: null, homozygous diploid, competitive growth, glycerol medium (YPG) PMID:23103169; null, homozygous diploid, competitive growth, rich medium (YPD) w/6% ethanol (ETH) PMID:23103169; null, homozygous diploid, competitive growth, synthetic oak exudate medium (OAK) PMID:23103169
- TLD1: null, competitive growth, minimal medium, Relative fitness score: 1.01 PMID:18622397; null, homozygous diploid, competitive growth, glycerol medium (YPG) PMID:23103169; null, homozygous diploid, competitive growth, rich medium (YPD) w/6% ethanol (ETH) PMID:23103169
- PEX25: null, homozygous diploid, competitive growth, synthetic complete medium (SC) PMID:23103169
- KTR5: null, competitive growth, minimal medium, Relative fitness score: 1.016 PMID:18622397
- EMC2: null, homozygous diploid, competitive growth, synthetic complete medium (SC) PMID:23103169
- YER121W: null, homozygous diploid, competitive growth, glycerol medium (YPG) PMID:23103169
- YLL056C: null, competitive growth, minimal medium, Relative fitness score: 1.008 PMID:18622397
- SHM1: null, homozygous diploid, competitive growth, rich medium (YPD) w/6% ethanol (ETH) PMID:23103169
- HEM4: reduction of function, competitive growth, minimal medium, Relative fitness score: 1.004 PMID:18622397
- YER091C-A: null, competitive growth, minimal medium, Relative fitness score: 1.001 PMID:18622397
- SOK1: null, homozygous diploid, competitive growth, synthetic complete medium (SC) PMID:23103169
- PEX13: null, homozygous diploid, competitive growth, synthetic complete medium (SC) PMID:23103169
- PRP6: reduction of function, competitive growth, minimal medium, Relative fitness score: 1.012 PMID:18622397
- AIM19: null, competitive growth, minimal medium, Relative fitness score: 1.035 PMID:18622397; null, homozygous diploid, competitive growth, glycerol medium (YPG) PMID:23103169; null, homozygous diploid, competitive growth, rich medium (YPD) w/6% ethanol (ETH) PMID:23103169; 2 more
- SAF1: null, competitive growth, minimal medium, Relative fitness score: 1.004 PMID:18622397
- SPT6: reduction of function, competitive growth, minimal medium, Relative fitness score: 1.002 PMID:18622397
- RPS1A: null, homozygous diploid, competitive growth, conditions that mimic Phase II of a batch fermentation (equi PMID:24040173
- NAP1: null, homozygous diploid, competitive growth, rich medium (YPD) w/6% ethanol (ETH) PMID:23103169; null, homozygous diploid, competitive growth, synthetic complete medium (SC) PMID:23103169
- CDC48: reduction of function, competitive growth, minimal medium, Relative fitness score: 1.003 PMID:18622397
- YAT1: null, homozygous diploid, competitive growth, synthetic complete medium (SC) PMID:23103169
- PCF11: reduction of function, competitive growth, minimal medium, Relative fitness score: 1.001 PMID:18622397
- RAD7: null, competitive growth, minimal medium, Relative fitness score: 1.001 PMID:18622397
- ALR2: null, competitive growth, minimal medium, Relative fitness score: 1.002 PMID:18622397; null, homozygous diploid, competitive growth, glycerol medium (YPG) PMID:23103169
- HTC1: null, competitive growth, minimal medium, Relative fitness score: 1.02 PMID:18622397
- CPP2: null, competitive growth, minimal medium, Relative fitness score: 1.004 PMID:18622397
- SYP1: null, competitive growth, minimal medium, Relative fitness score: 1.032 PMID:18622397; null, homozygous diploid, competitive growth, glycerol medium (YPG) PMID:23103169; null, homozygous diploid, competitive growth, rich medium (YPD) w/6% ethanol (ETH) PMID:23103169
- RUP1: null, competitive growth, minimal medium, Relative fitness score: 1.006 PMID:18622397; null, homozygous diploid, competitive growth, glycerol medium (YPG) PMID:23103169; null, homozygous diploid, competitive growth, synthetic complete medium (SC) PMID:23103169
- AIM7: null, homozygous diploid, competitive growth, rich medium (YPD) w/6% ethanol (ETH) PMID:23103169
- YDR262W: null, competitive growth, minimal medium, Relative fitness score: 1.003 PMID:18622397
- SWM1: null, homozygous diploid, competitive growth, glycerol medium (YPG) PMID:23103169; null, homozygous diploid, competitive growth, synthetic complete medium (SC) PMID:23103169
- GTB1: null, competitive growth, minimal medium, Relative fitness score: 1.011 PMID:18622397
- ISW2: null, homozygous diploid, competitive growth, rich medium (YPD) w/6% ethanol (ETH) PMID:23103169; null, homozygous diploid, competitive growth, synthetic complete medium (SC) PMID:23103169; null, homozygous diploid, competitive growth, synthetic oak exudate medium (OAK) PMID:23103169
- PRM10: null, competitive growth, minimal medium, Relative fitness score: 1.002 PMID:18622397
- DRS1: reduction of function, competitive growth, minimal medium, Relative fitness score: 1.006 PMID:18622397
- MTC5: null, homozygous diploid, competitive growth, synthetic complete medium (SC) PMID:23103169
- MIX17: null, competitive growth, minimal medium, Relative fitness score: 1.003 PMID:18622397
- YDR209C: null, homozygous diploid, competitive growth, rich medium (YPD) w/6% ethanol (ETH) PMID:23103169
- VBA5: null, competitive growth, minimal medium, Relative fitness score: 1.008 PMID:18622397
- ERG12: reduction of function, competitive growth, minimal medium, Relative fitness score: 1.016 PMID:18622397
- PUS6: null, competitive growth, minimal medium, Relative fitness score: 1.002 PMID:18622397
- VAC17: null, homozygous diploid, competitive growth, glycerol medium (YPG) PMID:23103169
- OSH3: null, competitive growth, minimal medium, Relative fitness score: 1.023 PMID:18622397; null, homozygous diploid, competitive growth, synthetic complete medium (SC) PMID:23103169
- ATG32: null, homozygous diploid, competitive growth, glycerol medium (YPG) PMID:23103169; null, homozygous diploid, competitive growth, rich medium (YPD) w/6% ethanol (ETH) PMID:23103169; null, homozygous diploid, competitive growth, synthetic complete medium (SC) PMID:23103169; 1 more
- IRC4: null, competitive growth, minimal medium, Relative fitness score: 1.001 PMID:18622397
- RPC53: reduction of function, competitive growth, minimal medium, Relative fitness score: 1.001 PMID:18622397
- UME1: null, competitive growth, minimal medium, Relative fitness score: 1.008 PMID:18622397; null, homozygous diploid, competitive growth, synthetic complete medium (SC) PMID:23103169
- POF1 (nicotinamide-nucleotide adenylyltransferase): null, competitive growth, minimal medium, Relative fitness score: 1.001 PMID:18622397
- NPP2: null, competitive growth, minimal medium, Relative fitness score: 1.002 PMID:18622397; null, homozygous diploid, competitive growth, glycerol medium (YPG) PMID:23103169
- KRI1: reduction of function, competitive growth, minimal medium, Relative fitness score: 1.003 PMID:18622397
- YOP1: null, competitive growth, minimal medium, Relative fitness score: 1.006 PMID:18622397
- PDR10: null, competitive growth, minimal medium, Relative fitness score: 1.001 PMID:18622397
- SHO1: null, competitive growth, minimal medium, Relative fitness score: 1.004 PMID:18622397
- YAK1: null, homozygous diploid, competitive growth, glycerol medium (YPG) PMID:23103169; null, homozygous diploid, competitive growth, synthetic complete medium (SC) PMID:23103169
- BUD22: null, homozygous diploid, competitive growth, glycerol medium (YPG) PMID:23103169
- FLO11: null, competitive growth, minimal medium, Relative fitness score: 1.001 PMID:18622397
- DFG5: null, homozygous diploid, competitive growth, synthetic complete medium (SC) PMID:23103169; null, homozygous diploid, competitive growth, synthetic oak exudate medium (OAK) PMID:23103169
- YML083C: null, homozygous diploid, competitive growth, synthetic complete medium (SC) PMID:23103169
- PSF2 (DNA replication protein PSF2): reduction of function, competitive growth, minimal medium, Relative fitness score: 1.003 PMID:18622397
- YLR123C: null, competitive growth, minimal medium, Relative fitness score: 1.011 PMID:18622397
- YCF1: null, homozygous diploid, competitive growth, rich medium (YPD) w/6% ethanol (ETH) PMID:23103169
- HXT12: null, competitive growth, minimal medium, Relative fitness score: 1.003 PMID:18622397; null, homozygous diploid, competitive growth, conditions that mimic Phase II of a batch fermentation (equi PMID:24040173
- YGL118C: null, competitive growth, minimal medium, Relative fitness score: 1.004 PMID:18622397
- CDC1 (putative lipid phosphatase CDC1): reduction of function, competitive growth, minimal medium, Relative fitness score: 1.008 PMID:18622397
- DOT6: null, competitive growth, minimal medium, Relative fitness score: 1.045 PMID:18622397; null, homozygous diploid, competitive growth, synthetic complete medium (SC) PMID:23103169; null, homozygous diploid, competitive growth, conditions that mimic Phase I of a batch fermentation (equiv PMID:24040173
- AIM17 (Aim17p): null, competitive growth, minimal medium, Relative fitness score: 1.003 PMID:18622397
- RBA50: reduction of function, competitive growth, minimal medium, Relative fitness score: 1.004 PMID:18622397
- YDL218W: null, competitive growth, minimal medium, Relative fitness score: 1.003 PMID:18622397
- NBA1: null, competitive growth, minimal medium, Relative fitness score: 1.002 PMID:18622397
- COY1: null, competitive growth, minimal medium, Relative fitness score: 1.017 PMID:18622397
- GAG1 (Gag1p): null, competitive growth, minimal medium, Relative fitness score: 1.021 PMID:18622397; null, homozygous diploid, competitive growth, rich medium (YPD) w/6% ethanol (ETH) PMID:23103169; null, homozygous diploid, competitive growth, synthetic complete medium (SC) PMID:23103169
- GIM5: null, competitive growth, minimal medium, Relative fitness score: 1.001 PMID:18622397
- YLL017W: null, competitive growth, minimal medium, Relative fitness score: 1.002 PMID:18622397
- CWC27: null, competitive growth, minimal medium, Relative fitness score: 1.031 PMID:18622397
- YTA6 (putative AAA family ATPase YTA6): null, competitive growth, minimal medium, Relative fitness score: 1.008 PMID:18622397
- MLH2: null, competitive growth, minimal medium, Relative fitness score: 1.004 PMID:18622397
- MDM38 (ribosome-binding protein MDM38): null, homozygous diploid, competitive growth, synthetic complete medium (SC) PMID:23103169
- RFU1: null, competitive growth, minimal medium, Relative fitness score: 1.048 PMID:18622397
- YPR197C: null, competitive growth, minimal medium, Relative fitness score: 1.006 PMID:18622397; null, homozygous diploid, competitive growth, conditions that mimic Phase I of a batch fermentation (equiv PMID:24040173; null, homozygous diploid, competitive growth, conditions that mimic Phase II of a batch fermentation (equi PMID:24040173
- YIL028W: null, homozygous diploid, competitive growth, glycerol medium (YPG) PMID:23103169; null, homozygous diploid, competitive growth, rich medium (YPD) w/6% ethanol (ETH) PMID:23103169; null, homozygous diploid, competitive growth, synthetic complete medium (SC) PMID:23103169; 2 more
- IRC16: null, competitive growth, minimal medium, Relative fitness score: 1.001 PMID:18622397
- HMF1: null, competitive growth, minimal medium, Relative fitness score: 1.001 PMID:18622397; null, homozygous diploid, competitive growth, glycerol medium (YPG) PMID:23103169
- PKH2: null, competitive growth PMID:21191185; null, homozygous diploid, competitive growth, synthetic oak exudate medium (OAK) PMID:23103169
- MPD2: null, competitive growth, minimal medium, Relative fitness score: 1.025 PMID:18622397; null, homozygous diploid, competitive growth, glycerol medium (YPG) PMID:23103169; null, homozygous diploid, competitive growth, rich medium (YPD) w/6% ethanol (ETH) PMID:23103169; 2 more
- STB3: null, homozygous diploid, competitive growth, synthetic complete medium (SC) PMID:23103169
- YJL064W: null, homozygous diploid, competitive growth, rich medium (YPD) w/6% ethanol (ETH) PMID:23103169; null, homozygous diploid, competitive growth, synthetic oak exudate medium (OAK) PMID:23103169
- RPL15B (60S ribosomal protein eL15 RPL15B): null, homozygous diploid, competitive growth, synthetic complete medium (SC) PMID:23103169
- HOP1: null, competitive growth, minimal medium, Relative fitness score: 1.001 PMID:18622397
- YLH47: null, competitive growth, minimal medium, Relative fitness score: 1.002 PMID:18622397; null, homozygous diploid, competitive growth, glycerol medium (YPG) PMID:23103169
- TOH1: null, competitive growth, minimal medium, Relative fitness score: 1.034 PMID:18622397
- GCV2: null, competitive growth, minimal medium, Relative fitness score: 1.01 PMID:18622397
- IRS4: null, homozygous diploid, competitive growth, conditions that mimic Phase I of a batch fermentation (equiv PMID:24040173
- YJR098C: null, competitive growth, minimal medium, Relative fitness score: 1.01 PMID:18622397
- YMR209C: null, competitive growth, minimal medium, Relative fitness score: 1.002 PMID:18622397
- FMP49: null, competitive growth, minimal medium, Relative fitness score: 1.005 PMID:18622397; null, homozygous diploid, competitive growth, glycerol medium (YPG) PMID:23103169
- AIM39 (Aim39p): null, competitive growth, minimal medium, Relative fitness score: 1.005 PMID:18622397
- PHO92: null, competitive growth, minimal medium, Relative fitness score: 1.003 PMID:18622397
- HIS5: null, homozygous diploid, competitive growth, glycerol medium (YPG) PMID:23103169; null, homozygous diploid, competitive growth, rich medium (YPD) w/6% ethanol (ETH) PMID:23103169
- MRP35: null, homozygous diploid, competitive growth, rich medium (YPD) w/6% ethanol (ETH) PMID:23103169
- CDC53: reduction of function, competitive growth, minimal medium, Relative fitness score: 1.008 PMID:18622397
- YDL114W: null, competitive growth, minimal medium, Relative fitness score: 1.003 PMID:18622397; null, homozygous diploid, competitive growth, glycerol medium (YPG) PMID:23103169
- YJL135W: null, competitive growth, minimal medium, Relative fitness score: 1.036 PMID:18622397; null, homozygous diploid, competitive growth, glycerol medium (YPG) PMID:23103169; null, homozygous diploid, competitive growth, synthetic oak exudate medium (OAK) PMID:23103169
- SCJ1: null, competitive growth, minimal medium, Relative fitness score: 1.003 PMID:18622397; null, homozygous diploid, competitive growth, rich medium (YPD) w/6% ethanol (ETH) PMID:23103169; null, homozygous diploid, competitive growth, synthetic complete medium (SC) PMID:23103169
- ALD2: null, competitive growth, YPD PMID:23103169; null, homozygous diploid, competitive growth, rich medium (YPD) w/6% ethanol (ETH) PMID:23103169
- NIS1: null, homozygous diploid, competitive growth, rich medium (YPD) w/6% ethanol (ETH) PMID:23103169
- CCT3: reduction of function, competitive growth, minimal medium, Relative fitness score: 1.006 PMID:18622397
- APL3: null, competitive growth, minimal medium, Relative fitness score: 1.009 PMID:18622397; null, homozygous diploid, competitive growth, rich medium (YPD) w/6% ethanol (ETH) PMID:23103169
- RSM10: reduction of function, competitive growth, minimal medium, Relative fitness score: 1.001 PMID:18622397
- YOL163W: null, competitive growth, minimal medium, Relative fitness score: 1.002 PMID:18622397
- RSP5 (NEDD4 family E3 ubiquitin-protein ligase): reduction of function, competitive growth, minimal medium, Relative fitness score: 1.045 PMID:18622397
- VNX1: null, competitive growth, minimal medium, Relative fitness score: 1.025 PMID:18622397
- PSG1: null, competitive growth, minimal medium, Relative fitness score: 1.023 PMID:18622397
- YNG1: null, competitive growth, minimal medium, Relative fitness score: 1.003 PMID:18622397
- RHO4: null, competitive growth, minimal medium, Relative fitness score: 1.048 PMID:18622397
- SRP72 (signal recognition particle subunit SRP72): reduction of function, competitive growth, minimal medium, Relative fitness score: 1.005 PMID:18622397
- SEC16: reduction of function, competitive growth, minimal medium, Relative fitness score: 1.007 PMID:18622397
- DUG1: null, homozygous diploid, competitive growth, conditions that mimic Phase I of a batch fermentation (equiv PMID:24040173; null, homozygous diploid, competitive growth, conditions that mimic Phase II of a batch fermentation (equi PMID:24040173
- LDO16: null, homozygous diploid, competitive growth, glycerol medium (YPG) PMID:23103169; null, homozygous diploid, competitive growth, rich medium (YPD) w/6% ethanol (ETH) PMID:23103169
- ATG40: null, competitive growth, minimal medium, Relative fitness score: 1.023 PMID:18622397
- YIG1: null, competitive growth, minimal medium, Relative fitness score: 1.007 PMID:18622397
- YPT10: null, homozygous diploid, competitive growth, rich medium (YPD) w/6% ethanol (ETH) PMID:23103169; null, homozygous diploid, competitive growth, synthetic complete medium (SC) PMID:23103169
- CYB2: null, competitive growth, minimal medium, Relative fitness score: 1.035 PMID:18622397
- YPR039W: null, competitive growth, minimal medium, Relative fitness score: 1.004 PMID:18622397; null, competitive growth, YPD PMID:23103169; null, homozygous diploid, competitive growth, rich medium (YPD) w/6% ethanol (ETH) PMID:23103169; 1 more
- RRT8 (Rrt8p): null, competitive growth, minimal medium, Relative fitness score: 1.003 PMID:18622397
- MRX15: null, homozygous diploid, competitive growth, synthetic complete medium (SC) PMID:23103169
- YAL037W: null, competitive growth, minimal medium, Relative fitness score: 1.007 PMID:18622397; null, homozygous diploid, competitive growth, synthetic complete medium (SC) PMID:23103169
- PEX8: null, homozygous diploid, competitive growth, glycerol medium (YPG) PMID:23103169; null, homozygous diploid, competitive growth, synthetic complete medium (SC) PMID:23103169
- STP3: null, homozygous diploid, competitive growth, rich medium (YPD) w/6% ethanol (ETH) PMID:23103169
- GIS1: null, homozygous diploid, competitive growth, glycerol medium (YPG) PMID:23103169; null, homozygous diploid, competitive growth, rich medium (YPD) w/6% ethanol (ETH) PMID:23103169; null, homozygous diploid, competitive growth, synthetic complete medium (SC) PMID:23103169; 1 more
- SHQ1: reduction of function, competitive growth, minimal medium, Relative fitness score: 1.003 PMID:18622397
- PCH2: null, competitive growth, minimal medium, Relative fitness score: 1.001 PMID:18622397
- DDR2: null, competitive growth, minimal medium, Relative fitness score: 1.002 PMID:18622397; null, homozygous diploid, competitive growth, rich medium (YPD) w/6% ethanol (ETH) PMID:23103169; null, homozygous diploid, competitive growth, synthetic complete medium (SC) PMID:23103169
- OPY2: null, competitive growth, minimal medium, Relative fitness score: 1.006 PMID:18622397
- YML089C: null, homozygous diploid, competitive growth, synthetic complete medium (SC) PMID:23103169
- PEX4: null, homozygous diploid, competitive growth, synthetic complete medium (SC) PMID:23103169; null, homozygous diploid, competitive growth, conditions that mimic Phase I of a batch fermentation (equiv PMID:24040173
- ALG2: reduction of function, competitive growth, minimal medium, Relative fitness score: 1.001 PMID:18622397
- GDA1 (guanosine diphosphatase): null, homozygous diploid, competitive growth, glycerol medium (YPG) PMID:23103169
- APM4: null, competitive growth, minimal medium, Relative fitness score: 1.005 PMID:18622397
- HSF1: reduction of function, competitive growth, minimal medium, Relative fitness score: 1.008 PMID:18622397
- AIM25: null, competitive growth, minimal medium, Relative fitness score: 1.01 PMID:18622397
- PPH3: null, competitive growth, minimal medium, Relative fitness score: 1.015 PMID:18622397; null, homozygous diploid, competitive growth, rich medium (YPD) w/6% ethanol (ETH) PMID:23103169; null, homozygous diploid, competitive growth, synthetic complete medium (SC) PMID:23103169
- VPS501: null, homozygous diploid, competitive growth, rich medium (YPD) w/6% ethanol (ETH) PMID:23103169
- DBP6: reduction of function, competitive growth, minimal medium, Relative fitness score: 1.001 PMID:18622397
- RSF2: null, competitive growth, minimal medium, Relative fitness score: 1.015 PMID:18622397; null, homozygous diploid, competitive growth, synthetic complete medium (SC) PMID:23103169
- SNO2: null, competitive growth, minimal medium, Relative fitness score: 1.013 PMID:18622397
- RHO5: null, competitive growth, minimal medium, Relative fitness score: 1.042 PMID:18622397
- EMP47: null, competitive growth, minimal medium, Relative fitness score: 1.001 PMID:18622397
- NCE101: null, competitive growth, minimal medium, Relative fitness score: 1.002 PMID:18622397
- PTC2: null, competitive growth, minimal medium, Relative fitness score: 1.016 PMID:18622397
- GLN3: null, homozygous diploid, competitive growth, glycerol medium (YPG) PMID:23103169; null, homozygous diploid, competitive growth, rich medium (YPD) w/6% ethanol (ETH) PMID:23103169
- YAP1: null, homozygous diploid, competitive growth, glycerol medium (YPG) PMID:23103169
- CHS6: null, homozygous diploid, competitive growth, conditions that mimic Phase I of a batch fermentation (equiv PMID:24040173
- TPK1: null, homozygous diploid, competitive growth, glycerol medium (YPG) PMID:23103169; null, homozygous diploid, competitive growth, rich medium (YPD) w/6% ethanol (ETH) PMID:23103169; null, homozygous diploid, competitive growth, synthetic complete medium (SC) PMID:23103169; 1 more
- HDA3: null, homozygous diploid, competitive growth, synthetic oak exudate medium (OAK) PMID:23103169
- REV3: null, competitive growth, minimal medium, Relative fitness score: 1.002 PMID:18622397; null, homozygous diploid, competitive growth, glycerol medium (YPG) PMID:23103169
- YGL041C: null, competitive growth, minimal medium, Relative fitness score: 1.004 PMID:18622397
- KDX1: null, competitive growth, minimal medium, Relative fitness score: 1.001 PMID:18622397
- YJR015W: null, competitive growth, minimal medium, Relative fitness score: 1.042 PMID:18622397
- TEX1 (Tex1p): null, competitive growth, minimal medium, Relative fitness score: 1.004 PMID:18622397
- MMT2: null, competitive growth, minimal medium, Relative fitness score: 1.02 PMID:18622397
- ENT5: null, homozygous diploid, competitive growth, synthetic complete medium (SC) PMID:23103169
- RPS0A: null, homozygous diploid, competitive growth, conditions that mimic Phase II of a batch fermentation (equi PMID:24040173
- MPC3: null, competitive growth, minimal medium, Relative fitness score: 1.003 PMID:18622397
- GSY2: null, homozygous diploid, competitive growth, glycerol medium (YPG) PMID:23103169
- KOG1: reduction of function, competitive growth, minimal medium, Relative fitness score: 1.002 PMID:18622397
- DAL3: null, competitive growth, minimal medium, Relative fitness score: 1.004 PMID:18622397
- SSK1 (mitogen-activated protein kinase kinase kinase SSK1): null, homozygous diploid, competitive growth, glycerol medium (YPG) PMID:23103169; null, homozygous diploid, competitive growth, conditions that mimic Phase I of a batch fermentation (equiv PMID:24040173
- SUN4: null, competitive growth, minimal medium, Relative fitness score: 1.006 PMID:18622397
- PNC1: null, homozygous diploid, competitive growth, glycerol medium (YPG) PMID:23103169; null, homozygous diploid, competitive growth, synthetic oak exudate medium (OAK) PMID:23103169
- YBR284W: null, homozygous diploid, competitive growth, synthetic complete medium (SC) PMID:23103169
- SEA4: null, homozygous diploid, competitive growth, synthetic complete medium (SC) PMID:23103169; null, homozygous diploid, competitive growth, synthetic oak exudate medium (OAK) PMID:23103169
- HKR1: null, homozygous diploid, competitive growth, rich medium (YPD) w/6% ethanol (ETH) PMID:23103169; null, homozygous diploid, competitive growth, synthetic complete medium (SC) PMID:23103169; null, homozygous diploid, competitive growth, synthetic oak exudate medium (OAK) PMID:23103169
- MPC1: null, homozygous diploid, competitive growth, rich medium (YPD) w/6% ethanol (ETH) PMID:23103169
- TAH1: null, competitive growth, minimal medium, Relative fitness score: 1.004 PMID:18622397
- RTT102: null, competitive growth, minimal medium, Relative fitness score: 1.003 PMID:18622397
- GPT2: null, competitive growth, minimal medium, Relative fitness score: 1.011 PMID:18622397
- RDR1: null, competitive growth, minimal medium, Relative fitness score: 1.002 PMID:18622397
- SPO19: null, competitive growth, minimal medium, Relative fitness score: 1.003 PMID:18622397
- NRM1: null, homozygous diploid, competitive growth, glycerol medium (YPG) PMID:23103169
- RSC4: reduction of function, competitive growth, minimal medium, Relative fitness score: 1.003 PMID:18622397
- YJL107C: null, competitive growth, minimal medium, Relative fitness score: 1.001 PMID:18622397
- YDR535C: null, competitive growth, minimal medium, Relative fitness score: 1.001 PMID:18622397
- YER188W: null, competitive growth, minimal medium, Relative fitness score: 1.002 PMID:18622397
- YGR107W: null, homozygous diploid, competitive growth, synthetic complete medium (SC) PMID:23103169
- OSM1: null, competitive growth, minimal medium, Relative fitness score: 1.015 PMID:18622397
- RIE1: null, competitive growth, minimal medium, Relative fitness score: 1.018 PMID:18622397
- YOL160W: null, competitive growth, minimal medium, Relative fitness score: 1.001 PMID:18622397
- BZZ1 (Bzz1p): null, competitive growth, minimal medium, Relative fitness score: 1.007 PMID:18622397; null, homozygous diploid, competitive growth, rich medium (YPD) w/6% ethanol (ETH) PMID:23103169
- YMR187C: null, homozygous diploid, competitive growth, rich medium (YPD) w/6% ethanol (ETH) PMID:23103169
- YCL023C: null, competitive growth, minimal medium, Relative fitness score: 1.015 PMID:18622397; null, homozygous diploid, competitive growth, glycerol medium (YPG) PMID:23103169
- YDR222W: null, competitive growth, minimal medium, Relative fitness score: 1.003 PMID:18622397
- ORC2: reduction of function, competitive growth, minimal medium, Relative fitness score: 1.001 PMID:18622397
- DBP1: null, competitive growth, minimal medium, Relative fitness score: 1.005 PMID:18622397; null, homozygous diploid, competitive growth, glycerol medium (YPG) PMID:23103169; null, homozygous diploid, competitive growth, synthetic oak exudate medium (OAK) PMID:23103169

Child terms with annotated genes: competitive fitness: increased (ethanol) (635)
